microRNA set: cell surface receptor signaling pathway involved in cell-cell signaling
Species: Homo sapiens
Database: miEAA, miRPathDB GO Biological process mature

microRNAs (55):
hsa-miR-101-3p hsa-miR-103a-3p hsa-miR-107 hsa-miR-125b-5p hsa-miR-1271-5p hsa-miR-130a-3p hsa-miR-130b-3p hsa-miR-132-3p hsa-miR-138-5p hsa-miR-145-5p hsa-miR-152-3p hsa-miR-153-3p hsa-miR-15a-5p hsa-miR-15b-5p hsa-miR-182-5p hsa-miR-183-5p hsa-miR-18a-5p hsa-miR-195-5p hsa-miR-199a-5p hsa-miR-19a-3p hsa-miR-19b-3p hsa-miR-200a-3p hsa-miR-200c-3p hsa-miR-206 hsa-miR-21-5p
hsa-miR-212-3p hsa-miR-221-3p hsa-miR-27a-5p hsa-miR-29a-3p hsa-miR-29c-3p hsa-miR-31-5p hsa-miR-3150a-3p hsa-miR-3151-5p hsa-miR-324-5p hsa-miR-342-5p hsa-miR-34c-3p hsa-miR-424-5p hsa-miR-4272 hsa-miR-451a hsa-miR-4795-3p hsa-miR-491-5p hsa-miR-493-3p hsa-miR-497-5p hsa-miR-503-5p hsa-miR-574-3p hsa-miR-624-3p hsa-miR-625-3p hsa-miR-6763-5p hsa-miR-6818-5p hsa-miR-6825-5p
hsa-miR-6838-5p hsa-miR-744-5p hsa-miR-9-5p hsa-miR-96-5p hsa-miR-99a-5p
